kynurenine
Homo sapiens, DSigDB

Evidence: text mining of abstracts

Genes named with it (42):
- AADAT (aminoadipate aminotransferase): PMID 20939790, 21439022, 21270133, 24189377, 24905525, 24905525
- ACKR5 (atypical chemokine receptor 5): PMID 20599874, 20599874, 24402311, 24402311, 21473761
- AHR (aryl hydrocarbon receptor): PMID 21976023, 23319400, 21041655, 23090118, 20720200, 24657910
- ATP8A2 (ATPase phospholipid transporting 8A2): PMID 20204679, 20724478, 22749004, 22408367, 22473822
- BDNF-AS (BDNF antisense RNA): PMID 24485475, 20509936, 23185714, 22214869, 22214869, 23511700
- CD4 (CD4 molecule): PMID 21042238, 24983463, 24831517, 20825285, 22594922, 23580425
- CD8A (CD8 subunit alpha): PMID 24831517, 23580425, 21731667, 22788368, 24090655, 20437560
- DLX3 (distal-less homeobox 3): PMID 19941150, 23453284, 22308364, 20197554, 22018876, 22234533
- FOXP3 (forkhead box P3): PMID 21042238, 20155828, 22592557, 24517146, 23973990, 20437560
- FRK (fyn related Src family tyrosine kinase): PMID 21660485, 20482848, 19826765, 23300346, 21473761, 21473761
- HADHA (hydroxyacyl-CoA dehydrogenase trifunctional multienzyme complex subunit alpha): PMID 22073005, 22073005, 23576119, 23576119, 24368565, 21982155
- HTT (huntingtin): PMID 19759277, 23754226, 19394403, 20602605, 20942784, 22634544
- IDO1 (indoleamine 2,3-dioxygenase 1): PMID 20428785, 19487045, 22512584, 22112538, 21517756, 21392042
- IDO2 (indoleamine 2,3-dioxygenase 2): PMID 22527253, 20197554, 22895526, 22564706, 23063938, 21835273
- IFNA1 (interferon alpha 1): PMID 23732870, 22535959, 21501517, 20678226, 23973311, 20451602
- IFNA17 (interferon alpha 17): PMID 21712776, 21792309, 21161299, 20940053, 20940053
- IFNG (interferon gamma): PMID 24702758, 20197554, 23732870, 22790966, 22976933, 24370834
- IL10 (interleukin 10): PMID 24702758, 23606516, 21041655, 24935925, 20509936, 22594922
- IL18 (interleukin 18): PMID 22084597, 22084597, 22592557, 21118329, 20843610
- IL2 (interleukin 2): PMID 20822828, 20534153, 20155828, 21785943, 23232072
- IL27 (interleukin 27): PMID 24585899, 20002791, 20002791, 20825285, 20825285
- IL4 (interleukin 4): PMID 21744051, 23792419, 24247051, 22788368, 23232072, 22517796
- IL6 (interleukin 6): PMID 20678226, 23928287, 23992467, 20822828, 21292009, 24140252
- INS (insulin): PMID 19607757, 24083022, 23940687, 23991016, 20943816
- IRF6 (interferon regulatory factor 6): PMID 21485874, 23606516, 23866724, 23216784, 20884048, 21193024
- ISYNA1 (inositol-3-phosphate synthase 1): PMID 21359968, 21359968, 21765346, 20599496, 24090655, 24252613
- KMO (kynurenine 3-monooxygenase): PMID 21663784, 24316190, 24567701, 23636512, 21693093, 20236387
- KYNU (kynureninase): PMID 23666758, 23063938, 22234533, 20236387, 24004893, 20940631
- MPO (myeloperoxidase): PMID 24697114, 20155828, 20600016, 23209301, 24508833, 24508833
- MTR (5-methyltetrahydrofolate-homocysteine methyltransferase): PMID 20514924, 23237916, 24290230, 22258797, 24036037, 24565643
- NELFCD (negative elongation factor complex member C/D): PMID 23922504, 22535959, 21744051, 20002791, 23580425, 23232072
- PDSS1 (decaprenyl diphosphate synthase subunit 1): PMID 23353758, 23981041, 24646396, 24956103, 24076085
- PITX1 (paired like homeodomain 1): PMID 21556779, 23928287, 21292009, 21328391, 22683764
- QPRT (quinolinate phosphoribosyltransferase): PMID 24038671, 22032336, 22084601, 21982155, 21036897, 21036897
- ROS1 (ROS proto-oncogene 1, receptor tyrosine kinase): PMID 20455213, 20435158, 20843610, 23629861, 21763768, 24252613
- SLC25A20 (solute carrier family 25 member 20): PMID 23303071, 22344459, 21270133, 21689641, 24121008, 24646396
- SLC7A5 (solute carrier family 7 member 5): PMID 24145120, 24145120, 22048879, 23358471, 22444239, 22444239
- SOD1 (superoxide dismutase 1): PMID 19926968, 20599874, 23893908, 20035383, 20424475, 24473062
- STAT3 (signal transducer and activator of transcription 3): PMID 22072376, 24657910, 24903009, 24903009, 20437560
- TNF (tumor necrosis factor): PMID 23438698, 20678226, 23973311, 24370834, 21434757, 22301793
- TSTD1 (thiosulfate sulfurtransferase like domain containing 1): PMID 20939790, 22792273, 24900560, 21845542, 24598891, 21059337
- TYRP1 (tyrosinase related protein 1): PMID 21615916, 21167857, 21712776, 24083022, 20940053, 20639188
